Organism: Gallus gallus
Source: Gene Ontology annotations
Aspect: biological process
Evidence codes: IBA biological aspect of ancestor; IEA electronic annotation

Genes annotated directly (5):
- SNX18 (sorting nexin 18): involved in, IBA; IEA
- SNX33 (sorting nexin 33): involved in, IBA; IEA
- SPIRE1 (spire type actin nucleation factor 1): involved in, IBA
- SPIRE2 (spire-type actin nucleation factor 2): involved in, IBA; IEA
- SPIRE1L (spire-type actin nucleation factor 1-like): involved in, IBA

Further genes annotated to more specific terms (1):
- PLK1 (polo like kinase 1)

GO term: cleavage furrow formation
Generation of the cleavage furrow, a shallow groove in the cell surface near the old metaphase plate that marks the site of cytokinesis. This process includes the recruitment and localized activation of signals such as RhoA at the site of the future furrow to ensure that furrowing initiates at the correct site in the cell.
Identifier: GO:0036089
Parent terms: is a cytokinetic process; is a plasma membrane invagination; part of cytoskeleton-dependent cytokinesis
Child terms with annotated genes: mitotic cleavage furrow formation (1)
